Gene list: MP_DECREASED_LIVER_CHOLESTEROL_LEVEL
Species: Mus musculus
Database: MSigDB 2026.2.Mm, Mammalian Phenotype Ontology
Description: less than normal amount in the liver of the principal sterol of vertebrates and the precursor of many steroids, including bile acids and steroid hormones; it is a component of the plasma membrane lipid bilayer and of plasma lipoproteins and can be found in all animal tissues
Exact source: MP:0010026

Members (25):
Nr1d1, P2ry13, Srebf2, Npc1l1, Ilrun, Scp2, Dennd5b, Dgat1, Stard10, Acot13, Ndufa1, Dnajc15, Sik3, Fabp6, Npc1, Ppard, Lncenc1, Or4m1, C1qtnf2, C1qtnf1, Dhcr7, Pex2, Slc27a5, Foxo1, Arv1
